GO term: piccolo histone acetyltransferase complex
Species: Rattus norvegicus
Database: Gene Ontology annotations
Description: A heterotrimeric H4/H2A histone acetyltransferase complex with a substrate preference of chromatin over free histones. It contains a subset of the proteins found in the larger NuA4 histone acetyltransferase complex; for example, the S. cerevisiae complex contains Esa1p, Yng2p, and Epl1p.
Identifier: GO:0032777
Parent terms: is a protein-containing complex
Aspect: cellular component
Evidence codes: IBA biological aspect of ancestor; ISO sequence orthology; ISS sequence or structural similarity

Genes annotated directly (5):
- Epc1 (enhancer of polycomb 1): part of, IBA; ISO
- Epc2 (enhancer of polycomb 2): part of, IBA
- Epc2l1 (enhancer of polycomb homolog 2 (Drosophila)-like 1): part of, IBA
- Ing3 (inhibitor of growth family, member 3): part of, ISS; ISO
- Kat5 (lysine acetyltransferase 5): part of, ISS; ISO
